germinal vesicle
Rattus norvegicus, Gene Ontology annotations

The enlarged, fluid filled nucleus of a primary oocyte, the development of which is suspended in prophase I of the first meiotic division between embryohood and sexual maturity.

Identifier: GO:0042585
Synonyms: primary oocyte nucleus
Parent terms: is a female germ cell nucleus
Aspect: cellular component
Evidence codes: IBA biological aspect of ancestor; IEA electronic annotation; ISO sequence orthology

Genes annotated directly (3):
- Gtf2b (general transcription factor IIB): is active in, IEA; ISO
- Wapl (WAPL cohesin release factor): located in, IEA; ISO
- Stpg4 (sperm-tail PG-rich repeat containing 4): is active in, IBA | located in, ISO

Genes annotated directly: located in, ISO (8):
Prkaca Aurka Cdk7 Cdk1 Ncapd3 Prkar2a Marcks Mnat1
